GO term: heterochromatin formation
Species: Arabidopsis thaliana
Database: Gene Ontology annotations
Description: An epigenetic gene silencing mechanism in which chromatin is compacted into heterochromatin, resulting in a chromatin conformation refractory to transcription. This process starts with heterochromatin nucleation, its spreading, and ends with heterochromatin boundary formation.
Identifier: GO:0031507
Synonyms: chromatin silencing; chromatin-mediated silencing; establishment of heterochromatin architecture; heterochromatin assembly
Parent terms: is a cellular component assembly; is a negative regulation of gene expression, epigenetic; is a heterochromatin organization
Child terms with annotated genes: regulatory ncRNA-mediated heterochromatin formation (63); facultative heterochromatin formation (1); constitutive heterochromatin formation (79)
Aspect: biological process
Evidence codes: IBA biological aspect of ancestor; IDA direct assay; IEA electronic annotation; IMP mutant phenotype

Genes annotated directly (11):
- AGO4 (Argonaute family protein): involved in, IMP PMID:21738482
- AT1G09060 (JmjC domain protein JMJ24): acts upstream of or within, IMP PMID:26119694 | involved in, IEA
- AT5G11470 (bromo-adjacent homology (BAH) domain-containing protein): acts upstream of or within, IDA PMID:24404182; IMP PMID:24404182
- CHR1 (chromatin remodeling 1): involved in, IMP PMID:12456661; IBA
- CLF (SET domain-containing protein): involved in, IBA; IEA
- CYP71 (cyclophilin71): acts upstream of or within, IMP PMID:17704213
- FAS1 (chromatin assembly factor-1 (FASCIATA1) (FAS1)): acts upstream of or within, IMP PMID:16452472
- FAS2 (Transducin/WD40 repeat-like superfamily protein): acts upstream of or within, IMP PMID:16452472
- KTF1 (kow domain-containing transcription factor 1): involved in, IMP PMID:21738482
- MSI1 (Transducin/WD40 repeat-like superfamily protein): acts upstream of or within, IMP PMID:16452472
- NRPD2A (nuclear RNA polymerase D2A): acts upstream of or within, IDA PMID:15766525; IMP PMID:18425128

Genes annotated directly: involved in, IBA (24):
- GAMMA-H2AX (gamma histone )
- HTA13 (histone H2A 13)
- AT1G18950 (DDT domain superfamily)
- HTA8 (histone H2A 8)
- BRM (transcription regulatory protein SNF2)
- H2AXA (Histone superfamily protein)
- MEA (SET domain-containing protein)
- CHR23 (homeotic protein regulator)
- HTA4 (histone H2A 4)
- HTA9 (histone H2A protein 9)
- HTA12 (histone H2A 12)
- HTA2 (histone H2A 2)
- HTA6 (histone H2A 6)
- ATCHR12 (SNF2/Brahma-type chromatin-remodeling protein CHR12)
- FIE (Transducin/WD40 repeat-like superfamily protein)
- CHR11 (chromatin-remodeling protein 11)
- HTA11 (histone H2A 11)
- SWN (SET domain-containing protein)
- HTA10 (histone H2A 10)
- CHR17 (chromatin remodeling factor17)
- RAT5 (Histone superfamily protein)
- SYD (P-loop containing nucleoside triphosphate hydrolases superfamily protein)
- ETL1 (SNF2 domain-containing protein / helicase domain-containing protein)
- HTA7 (histone H2A 7)

Genes annotated directly: involved in, IEA (4):
AT2G28240, IBM1, MOM, TFL2

Further genes annotated to more specific terms (81):
AT1G49590, FCA, AT5G59390, HDA6, FVE, AT3G29375, AT3G31900, VRN2, AT2G16490, VEL2, SUVH2, EIP9, AT5G09540, SHH1, AT5G40530, DRM1, DRD1, AT5G50780, AT3G06520, AT4G01780, FDM5, AT4G16810, FHY1, FDM4, emb1220,
RDM1, AT4G24970, AT3G32280, AT4G01180, CMT3, VRN5, CHR38, SUVR4, SUVR1, AT3G20010, FPA, AT3G54760, MET1, FIS2, CHR34, AGO6, HOG1, ROS4, HAG2, DMS3, VIM1, AT1G50410, SUVH5, AT1G11100, EDM2,
EMB2770, FDM2, NRPB9B, AT3G17740, DRM3, NERD, SUVH9, RDM4, AT3G32330, FDM1, IDN2, DMS11, SUVR2, EMF2, FHL, VEL1, VIN3, AT1G62970, AT3G17712, AT1G28060, AT5G35910, ATMS1, DRM2, EDA16, AT1G54440,
CHR40, AT2G42940, AT1G09320, chr31, FDM3, CHR42
